Organism: Mus musculus
Source: miEAA, miRWalk GO mature

microRNAs (3):
- mmu-miR-26a-5p
- mmu-miR-223-3p
- mmu-miR-34b-5p

microRNA set: GO0071385 cellular response to glucocorticoid stimulus
